GO term: [methionine synthase] reductase (NADPH) activity
Species: Bos taurus
Database: Gene Ontology annotations
Description: Catalysis of the reaction: [methionine synthase]-cob(II)alamin + NADPH + H+ + S-adenosyl methionine = [methionine synthase]-methylcob(I)alamin + S-adenosylhomocysteine + NADP+.
Identifier: GO:0030586
Synonyms: [methionine synthase]-cobalamin methyltransferase (cob(II)alamin reducing) activity
Parent terms: is a oxidoreductase activity, acting on metal ions, NAD or NADP as acceptor
Aspect: molecular function
Evidence codes: IBA biological aspect of ancestor; IEA electronic annotation; ISS sequence or structural similarity

Genes annotated directly (1):
- MTRR (5-methyltetrahydrofolate-homocysteine methyltransferase reductase): enables, IEA; IBA; ISS
